D-2-hydroxyglutaric aciduria 1
Homo sapiens, Rat Genome Database disease ontology annotations

A D-2-hydroxyglutaric aciduria that has material basis in homozygous or compound heterozygous mutation in D2HGDH on 2q37.3.

Identifier: DOID:0111351
Synonyms: D2HGA1; D2HGDH-RELATED CONDITION
Parent terms: is a D-2-hydroxyglutaric aciduria; is a autosomal recessive disease
Evidence codes: IAGP association of genotype and phenotype

Genes annotated directly (1):
- D2HGDH (D-2-hydroxyglutarate dehydrogenase): IAGP from ClinVar; IAGP from OMIM; IAGP from ClinVar PMID:16037974; 9 more
